cellular response to growth factor stimulus
Mus musculus, miEAA, miRPathDB GO Biological process mature

microRNAs (12):
- mmu-miR-125b-2-3p
- mmu-miR-127-3p
- mmu-miR-133a-3p
- mmu-miR-133b-3p
- mmu-miR-135a-5p
- mmu-miR-135b-5p
- mmu-miR-1960
- mmu-miR-23b-3p
- mmu-miR-33-5p
- mmu-miR-532-5p
- mmu-miR-582-3p
- mmu-miR-582-5p
